GO term: cellular response to cocaine
Species: Canis lupus familiaris
Database: Gene Ontology annotations
Description: Any process that results in a change in state or activity of a cell (in terms of movement, secretion, enzyme production, gene expression, etc.) as a result of a cocaine stimulus. Cocaine is a crystalline alkaloid obtained from the leaves of the coca plant.
Identifier: GO:0071314
Parent terms: is a response to cocaine; is a cellular response to alkaloid; is a cellular response to oxygen-containing compound
Aspect: biological process
Evidence codes: IEA electronic annotation

Genes annotated directly (2):
- SLC1A1 (solute carrier family 1 member 1): involved in, IEA
- TGM2 (transglutaminase 2): involved in, IEA
